GO term: gamma-aminobutyric acid receptor clustering
Species: Rattus norvegicus
Database: Gene Ontology annotations
Description: The receptor clustering process in which gamma-aminobutyric acid (GABA) receptors are localized to distinct domains in the cell membrane.
Identifier: GO:0097112
Synonyms: GABA receptor clustering
Parent terms: is a neurotransmitter-gated ion channel clustering; part of postsynaptic membrane organization
Aspect: biological process
Evidence codes: IBA biological aspect of ancestor; IEA electronic annotation; ISO sequence orthology; ISS sequence or structural similarity

Genes annotated directly (5):
- Glrb (glycine receptor, beta): acts upstream of or within, ISO
- Gphn (gephyrin): acts upstream of or within, ISO | involved in, ISS; IBA; IEA; ISO
- Lhfpl4 (LHFPL tetraspan subfamily member 4): involved in, ISS; IBA; IEA; ISO
- Nrxn1 (neurexin 1): involved in, ISO
- Shisa7 (shisa family member 7): involved in, IBA; ISO
